Organism: Homo sapiens
Source: miEAA, NPInter mature

microRNAs (170):
hsa-miR-100-3p, hsa-miR-101-3p, hsa-miR-105-3p, hsa-miR-10b-3p, hsa-miR-1206, hsa-miR-1208, hsa-miR-1229-3p, hsa-miR-124-3p, hsa-miR-1246, hsa-miR-1252-5p, hsa-miR-125b-2-3p, hsa-miR-1264, hsa-miR-1266-5p, hsa-miR-1276, hsa-miR-1278, hsa-miR-128-3p, hsa-miR-1283, hsa-miR-1290, hsa-miR-1297, hsa-miR-1306-3p, hsa-miR-1321, hsa-miR-1323, hsa-miR-137-3p, hsa-miR-138-2-3p, hsa-miR-139-3p,
hsa-miR-144-3p, hsa-miR-146a-3p, hsa-miR-155-3p, hsa-miR-15a-3p, hsa-miR-15b-3p, hsa-miR-16-1-3p, hsa-miR-16-2-3p, hsa-miR-186-3p, hsa-miR-187-3p, hsa-miR-1914-3p, hsa-miR-192-3p, hsa-miR-195-3p, hsa-miR-199a-3p, hsa-miR-199b-3p, hsa-miR-21-3p, hsa-miR-214-3p, hsa-miR-215-5p, hsa-miR-216a-3p, hsa-miR-22-3p, hsa-miR-224-3p, hsa-miR-2355-5p, hsa-miR-26a-2-3p, hsa-miR-26b-3p, hsa-miR-27a-3p, hsa-miR-27b-3p,
hsa-miR-28-3p, hsa-miR-299-3p, hsa-miR-29a-3p, hsa-miR-29b-2-5p, hsa-miR-29c-3p, hsa-miR-302a-3p, hsa-miR-302b-3p, hsa-miR-302c-3p, hsa-miR-302d-3p, hsa-miR-302f, hsa-miR-3065-3p, hsa-miR-3116, hsa-miR-3119, hsa-miR-3133, hsa-miR-3139, hsa-miR-3142, hsa-miR-3143, hsa-miR-3145-3p, hsa-miR-3148, hsa-miR-3159, hsa-miR-3162-5p, hsa-miR-3163, hsa-miR-3167, hsa-miR-3185, hsa-miR-32-3p,
hsa-miR-320a-3p, hsa-miR-320b, hsa-miR-320c, hsa-miR-320d, hsa-miR-328-3p, hsa-miR-339-5p, hsa-miR-33a-3p, hsa-miR-340-3p, hsa-miR-34a-3p, hsa-miR-3681-3p, hsa-miR-371a-3p, hsa-miR-373-3p, hsa-miR-376c-3p, hsa-miR-379-3p, hsa-miR-384, hsa-miR-409-3p, hsa-miR-411-3p, hsa-miR-4251, hsa-miR-4270, hsa-miR-4272, hsa-miR-4282, hsa-miR-4289, hsa-miR-4300, hsa-miR-4302, hsa-miR-4326,
hsa-miR-4328, hsa-miR-494-3p, hsa-miR-495-3p, hsa-miR-496, hsa-miR-497-3p, hsa-miR-500a-3p, hsa-miR-505-3p, hsa-miR-511-5p, hsa-miR-513a-3p, hsa-miR-513c-5p, hsa-miR-514b-3p, hsa-miR-520d-3p, hsa-miR-524-3p, hsa-miR-539-5p, hsa-miR-541-3p, hsa-miR-545-3p, hsa-miR-548a-3p, hsa-miR-548a-5p, hsa-miR-548b-3p, hsa-miR-548c-3p, hsa-miR-548d-3p, hsa-miR-548e-3p, hsa-miR-548f-3p, hsa-miR-548h-5p, hsa-miR-548i,
hsa-miR-548j-5p, hsa-miR-548n, hsa-miR-548o-3p, hsa-miR-548p, hsa-miR-548t-5p, hsa-miR-548v, hsa-miR-548w, hsa-miR-548x-3p, hsa-miR-550a-5p, hsa-miR-551b-3p, hsa-miR-559, hsa-miR-561-3p, hsa-miR-5688, hsa-miR-573, hsa-miR-577, hsa-miR-580-3p, hsa-miR-581, hsa-miR-582-3p, hsa-miR-590-3p, hsa-miR-592, hsa-miR-599, hsa-miR-600, hsa-miR-604, hsa-miR-607, hsa-miR-610,
hsa-miR-615-3p, hsa-miR-616-3p, hsa-miR-621, hsa-miR-636, hsa-miR-647, hsa-miR-7-1-3p, hsa-miR-7-2-3p, hsa-miR-708-3p, hsa-miR-758-3p, hsa-miR-767-3p, hsa-miR-770-5p, hsa-miR-802, hsa-miR-874-3p, hsa-miR-876-3p, hsa-miR-877-3p, hsa-miR-888-3p, hsa-miR-9-3p, hsa-miR-920, hsa-miR-924, hsa-miR-939-5p

microRNA set: HNRNPF
